Compound: PD181191
Species: Homo sapiens
Database: Probes & Drugs

Targets (5):
- CHRM1 (cholinergic receptor muscarinic 1): biochemical pActivity 5.71
- CHRM2 (cholinergic receptor muscarinic 2): biochemical pActivity 5.71
- CHRM3 (cholinergic receptor muscarinic 3): biochemical pActivity 5.71
- CHRM4 (cholinergic receptor muscarinic 4): biochemical pActivity 5.71
- CHRM5 (cholinergic receptor muscarinic 5): biochemical pActivity 5.71
